Gene list: thioester
Species: Homo sapiens
Database: Harmonizome dataset GeneRIF Biological Term Annotations
Set type: biological term
Association: gene-biological term associations from literature-supported statements describing functions of genes
Measurement: association by literature curation

Genes (12):
ISG15, PINK1, PLAAT3, PPT1, RANBP2, TRIM32, UBA5, UBE2E1, UBE2I, UBE2N, UFM1, UGDH
